Relations of Homo sapiens OPCML in curated interaction databases, through Pathway Commons

OPCML interacts with ATXN1 (IntAct/BioGRID) [PMID 23275563]; CANX (IntAct/BioGRID) [PMID 28514442, 33961781]; EPHA2 (BioGRID) [PMID 22585860]; ERBB2 (BioGRID) [PMID 22585860]; FBXO2 (IntAct/BioGRID) [PMID 28514442, 33961781]; FGFR1 (BioGRID) [PMID 22585860]; HLA-A (IntAct) [PMID 28514442]; HTT (IntAct) [PMID 17500595]; KRT40 (IntAct/BioGRID) [PMID 25416956]; KRTAP10-3 (BioGRID) [PMID 25416956]; KRTAP10-8 (IntAct/BioGRID) [PMID 32296183]; KRTAP5-2 (IntAct/BioGRID) [PMID 32296183]; MBLAC2 (IntAct/BioGRID) [PMID 28514442, 33961781]; NCAM1 (IntAct/BioGRID) [PMID 28514442]; NTM (IntAct/BioGRID) [PMID 26186194, 28514442, 33961781]; NUP93 (IntAct/BioGRID) [PMID 32296183]; PRNP (HPRD) [PMID 15146195]; TIMM44 (IntAct/BioGRID) [PMID 30021884]; TMEM214 (IntAct/BioGRID) [PMID 28514442, 33961781]; TRIP12 (IntAct/BioGRID) [PMID 28514442, 33961781].